Organism: Homo sapiens
Source: Enrichr library Rummagene kinases
Set type: gene sets mined from supplementary tables of open-access papers
Resource: https://rummagene.com/

Genes (37):
- CDK12 (cyclin dependent kinase 12)
- CPD (carboxypeptidase D)
- DAZAP1 (DAZ associated protein 1)
- DNAH17 (dynein axonemal heavy chain 17)
- EIF1 (eukaryotic translation initiation factor 1)
- ERBB2 (erb-b2 receptor tyrosine kinase 2)
- FLOT2 (flotillin 2)
- GPR107 (G protein-coupled receptor 107)
- GRIN2C (glutamate ionotropic receptor NMDA type subunit 2C)
- HNF1B (HNF1 homeobox B)
- IKZF3 (IKAROS family zinc finger 3)
- KRTAP9-2 (keratin associated protein 9-2)
- KRTAP9-3 (keratin associated protein 9-3)
- KRTAP9-4 (keratin associated protein 9-4)
- KRTAP9-6 (keratin associated protein 9-6)
- KRTAP9-7 (keratin associated protein 9-7)
- KRTAP9-8 (keratin associated protein 9-8)
- KRTAP9-9 (keratin associated protein 9-9)
- LHX1 (LIM homeobox 1)
- MIEN1 (migration and invasion enhancer 1)
- MMD (monocyte to macrophage differentiation associated)
- MPRIP (myosin phosphatase Rho interacting protein)
- NRG3 (neuregulin 3)
- NUP210L (nucleoporin 210 like)
- P3H4 (prolyl 3-hydroxylase family member 4 (inactive))
- PGAP3 (post-GPI attachment to proteins phospholipase 3)
- PLXDC1 (plexin domain containing 1)
- PPP1R1B (protein phosphatase 1 regulatory inhibitor subunit 1B)
- SEZ6 (seizure related 6 homolog)
- SLFN12 (schlafen family member 12)
- SLFN12L (schlafen family member 12 like)
- SOCS7 (suppressor of cytokine signaling 7)
- STARD3 (StAR related lipid transfer domain containing 3)
- TADA2A (transcriptional adaptor 2A)
- TCAP (titin-cap)
- TEFM (transcription elongation factor, mitochondrial)
- ZNF207 (zinc finger protein 207)

Gene list: PMC9582139-Table 1.xlsx-ERBB2-KD Fusion Patients-Gene1 ERBB2
Study: PMC9582139
